Organism: Homo sapiens
Source: Harmonizome dataset Pathway Commons Protein-Protein Interactions
Set type: interacting protein
Association: protein-protein associations from low-throughput or high-throughput protein-protein interaction data
Measurement: association by data aggregation

Genes (4):
PSMD13 SLC27A1 UBC RBP4

Gene set: RPE65
retinal pigment epithelium-specific protein 65kDa. This gene encodes a protein which is located in the retinal pigment epithelium and is involved in the production of 11-cis retinal and in visual pigment regeneration. There are two forms of this protein, a soluble form called sRPE65, and a palmitoylated, membrane-bound form known as mRPE65. mRPE65 serves as the palmitoyl donor for lecithin retinol acyl transferase (LRAT), the enzyme that catalyzes the vitamin A to all trans retinol step of the chromophore regeneration process. Both mRPE65 and sRPE65 also serve as regulatory proteins, with the ratio and concentrations of these molecules playing a role in the inhibition of 11-cis retinal synthesis. Mutations in this gene have been associated with Leber congenital amaurosis type 2 (LCA2) and retinitis pigmentosa. [provided by RefSeq, Jul 2008] (NCBI Entrez Gene Database, 6121)
Link: http://www.ncbi.nlm.nih.gov/gene/6121
